# MP_ABNORMAL_RENAL_PLASMA_FLOW_RATE

Organism: Mus musculus
Source: MSigDB 2026.2.Mm, Mammalian Phenotype Ontology

deviation from the normal volume of plasma passing through the kidney per unit time

Members (9):
Ptger3, Col2a1, Mas1, Cybb, Rgs4, Agtr2, Tns1, Agt, Slc14a2

Exact source: MP:0005524
